ceramide transport
Arabidopsis thaliana, Gene Ontology annotations

The directed movement of ceramides into, out of or within a cell, or between cells, by means of some agent such as a transporter or pore. Ceramides are a class of lipid composed of sphingosine linked to a fatty acid.

Identifier: GO:0035627
Parent terms: is a lipid transport; is a nitrogen compound transport
Child terms with annotated genes: ceramide 1-phosphate transport (5)
Aspect: biological process
Evidence codes: IBA biological aspect of ancestor

Genes annotated directly: involved in, IBA (5):
- ACD11 (Glycolipid transfer protein (GLTP) family protein)
- AT4G39670 (Glycolipid transfer protein (GLTP) family protein)
- GLTP1 (glycolipid transfer protein 1)
- GLTP2 (glycolipid transfer protein 2)
- GLTP3 (Glycolipid transfer protein (GLTP) family protein)
